# common lymphoid progenitor

Organism: Danio rerio
Source: FishEnrichr library Phenotype GeneRIF Predicted zscore
Set type: genes predicted for the term from their co-expression with genes already linked to it

Genes (78):
- rab1ab (RAB1A, member RAS oncogene family b)
- slc17a8 (solute carrier family 17 member 8)
- crb3a (crumbs cell polarity complex component 3a)
- rbp3 (retinol binding protein 3)
- blvrb (biliverdin reductase B)
- tal1 (T-cell acute lymphocytic leukemia 1)
- psenen (presenilin enhancer, gamma-secretase subunit)
- fam53b (family with sequence similarity 53 member B)
- fezf2 (FEZ family zinc finger 2)
- pax2a (paired box 2a)
- reep6 (receptor accessory protein 6)
- csrnp1a (cysteine and serine rich nuclear protein 1a)
- myo6b (myosin VIb)
- six7 (SIX homeobox 7)
- gnb1a (G protein subunit beta 1a)
- marchf8 (membrane-associated ring finger (C3HC4) 8)
- smad7 (SMAD family member 7)
- pcsk5a (proprotein convertase subtilisin/kexin type 5a)
- lmo2 (LIM domain only 2 (rhombotin-like 1))
- six3b (SIX homeobox 3b)
- kcng4b (potassium voltage-gated channel modifier subfamily G member 4b)
- msgn1 (mesogenin 1)
- pax6b (paired box 6b)
- tmc2a (transmembrane channel-like 2a)
- mespaa (mesoderm posterior aa)
- gatd3l (glutamine amidotransferase class 1 domain containing 3, like)
- tshz3b (teashirt zinc finger homeobox 3b)
- prnpa (prion protein a (Kanno blood group))
- gja10b (gap junction protein alpha 10 b)
- arl6 (ARF like GTPase 6)
- guca1ab.1 (guanylate cyclase activator 1Ab.1)
- fgf10a (fibroblast growth factor 10a)
- nqo1 (NAD(P)H dehydrogenase, quinone 1)
- cdx1b (caudal type homeobox 1 b)
- opn4xb (opsin 4xb)
- apln (apelin)
- guca1c (guanylate cyclase activator 1C)
- spns2 (SPNS lysolipid transporter 2, sphingosine-1-phosphate)
- musk (muscle, skeletal, receptor tyrosine kinase)
- nrl (neural retina leucine zipper)
- fbxo5 (F-box protein 5)
- hs3st3l (heparan sulfate (glucosamine) 3-O-sulfotransferase 3-like)
- cdx1a (caudal type homeobox 1a)
- hsf4 (heat shock transcription factor 4)
- opn4.1 (opsin 4.1)
- vegfc (vascular endothelial growth factor c)
- myod1 (myogenic differentiation 1)
- tmc1 (transmembrane channel-like 1)
- cdc14aa (cell division cycle 14Aa)
- rbm24a (RNA binding motif protein 24a)
- nme2a (NME/NM23 nucleoside diphosphate kinase 2a)
- cyp17a1 (cytochrome P450 family 17 subfamily A member 1)
- otol1a (otolin 1a)
- gata1a (GATA binding protein 1a)
- amh (anti-Mullerian hormone)
- rhol (rhodopsin, like)
- six1b (SIX homeobox 1b)
- pax5 (paired box 5)
- fgf10b (fibroblast growth factor 10b)
- opn1lw1 (opsin 1 (cone pigments), long-wave-sensitive, 1)
- gna13a (G protein subunit alpha 13a)
- elovl4b (ELOVL fatty acid elongase 4b)
- nphs1 (NPHS1 adhesion molecule, nephrin)
- s100s (S100 calcium binding protein S)
- selenoh (selenoprotein H)
- rap1b (RAP1B, member of RAS oncogene family)
- opn1sw2 (opsin 1 (cone pigments), short-wave-sensitive 2)
- itga2b (integrin subunit alpha 2b)
- tbx2a (T-box transcription factor 2a)
- inaa (internexin neuronal intermediate filament protein, alpha a)
- myb (MYB proto-oncogene, transcription factor)
- rho (rhodopsin)
- opn1lw2 (opsin 1 (cone pigments), long-wave-sensitive, 2)
- fli1 (Fli-1 proto-oncogene, ETS transcription factor)
- myh11a (myosin, heavy chain 11a, smooth muscle)
- rpl22 (ribosomal protein L22)
- ilk (integrin linked kinase)
- dnaaf11 (dynein axonemal assembly factor 11)
